PMC7864517 F2
Homo sapiens, Enrichr library PFOCR Pathways 2023

Study: PMC7864517
Set type: genes read from a pathway figure of a published paper
Resource: https://pfocr.wikipathways.org/

Genes (10):
- SHH (sonic hedgehog signaling molecule)
- TWIST2 (twist family bHLH transcription factor 2)
- GLI3 (GLI family zinc finger 3)
- SUFU (SUFU negative regulator of hedgehog signaling)
- GLI2 (GLI family zinc finger 2)
- BCL2 (BCL2 apoptosis regulator)
- KIF7 (kinesin family member 7)
- GLI1 (GLI family zinc finger 1)
- VEGFC (vascular endothelial growth factor C)
- PTCH1 (patched 1)
